Kinase: MAPK3 (mitogen-activated protein kinase 3)
Species: Homo sapiens
Database: KEA3, GTEx.coexp library
Content: genes co-expressed with the kinase across GTEx samples

Co-expressed genes (300):
FKBP1B, PSD, CTXN1, NDP, HSD11B1L, SMOX, MED29, CHST1, ATXN7L3, ADGRB2, GNAQ, B4GALNT4, TSPOAP1, PRXL2B, NLGN3, JPH4, PSD2, MT3, ADAP1, JAKMIP1, SRI, OMG, MLC1, ARF3, CEND1,
SLC1A3, CELF5, MATK, GPR37L1, RAB4B, TAGLN3, COX6A1, CDK5, BRINP2, LINGO1, ADGRB1, NSMF, TMEM132A, NTRK2, NCAN, KIF5C, OSTM1-AS1, B3GAT1, C1QL2, MGAT5B, RASL10A, SNAI3-AS1, STUM, SCG3, DPYSL2,
KCNH3, PALM, CDH4, APC2, SNTG1, GNG3, MAST3, NRSN1, HEPACAM, APBA1, VSTM2B, STK32C, SLC18B1, TRPM2, CTNND2, KCNIP1, CPNE6, ENTREP2, DLG2, FAM181B, RAB6B, FBXL16, KIAA0319, RNF208, FOXG1,
FBXO2, NOVA2, WIPF2, RGS20, CAMK2A, NPAS3, NAGPA, NYAP1, FAM168A, NRGN, ATCAY, TTYH1, TMEM132D, ADCYAP1R1, DLG4, ARHGEF4, ARL6IP1, KIF5A, BTBD9, ITPK1, NCS1, DGKZ, ST6GALNAC6, RUNDC3A, RTN3,
TSPAN7, LINC01122, SMIM45, CCM2, NR2E1, DDA1, ACBD7, GPR27, ASPHD1, RIMS4, TSC22D4, WSB2, PPP1R16B, CACNG3, NRSN2, KBTBD11, SYN1, SLC25A23, KIF1A, MIR9-1HG, CDIP1, MDGA2, PEA15, LRRC4B, CYRIA,
LASP1NB, PLPPR3, SEMA6B, MIR9-2HG, LZTS1, DCX, PIANP, CHRNB2, CHN1, MAP1A, KIF3C, MAP2, TMOD2, TFPT, GNAO1, AJAP1, FAM171B, PPP1R9B, WNT7A, GRID1, POU3F3, SLC1A2, SNX32, DCLK2, WNT10B,
GABRG1, DOK6, LHFPL3, SNPH, SYN2, GDAP1L1, IDS, SHANK1, ZNF365, FMN2, KCNQ3, CAMK1G, PPP2R2B, AMZ1, KCNK4, SNN, GNB1, JPH3, OLFM1, ARHGEF26-AS1, HPCAL4, FBXO41, DACH2, FXYD7, SHISA7,
GRIA3, AK5, KCNAB2, TTC9B, ASPNAT, KLF16, RAP2A, CRB2, SOX2, TNR, LRRC4C, NRG3, CACNB3, MCF2L2, LHX2, ABR, DMTN, RAPGEF4, RAB11FIP4, MAP3K10, LINC02123, PHACTR3, LSAMP, C2orf80, LMTK3,
DPF1, SLITRK2, SMIM10L2B, NANOS3, VSTM2A, SMIM29, ARNT2, DLL3, PCYT1B, TPRG1L, CLIP2, APC, GABBR1, TUBB2A, AIFM3, LINC01234, ITPKA, ELFN2, DLGAP3, CTNNA2, DSCAM, PHF24, SLC39A12, PACSIN1, WBP2,
PDZD4, FAIM2, MMP17, CRACDL, PRKAR1B, FYN, EPB41L1, GRIN2B, THRA, ZDHHC22, CSPG5, NCAM2, C12orf76, MAPK10, BTBD2, KIF21B, GAP43, FAM107A, SEPTIN3, ENHO, CACNG7, BAALC, BAIAP2-DT, C2CD4C, KCNN1,
AGAP3, CADM2, RNF175, HHIPL1, SEPTIN5, DPP10, TMEM271, HCN2, LIMK1, AP1S1, SMIM10L2A, ASTN1, FSD1, ITM2C, GABRA2, STOX1, PTPRZ1, SERP2, LRRC4, BRSK1, BRINP1, BCAN, CA11, PPP2R2C, GRIN1,
STMN3, PANTR1, LINC01114, GAREM2, GDF1, KIAA0930, RASGEF1A, POU3F2, SLC6A1, PLPPR5, PNMA8B, PTPRA, CAMK2N1, CIT, SCD5, BRINP3, SIRPA, ADGRA1, NECAB2, SFXN5, DNAJC5, LY6H, SLC35F1, DEAF1, CASKIN1
